# regulation of cell morphogenesis involved in differentiation (GO:0010769)

Organism: Mus musculus
Source: miEAA, GO Annotations indirect mature

microRNAs (21):
mmu-let-7b-5p, mmu-miR-105, mmu-miR-124-3p, mmu-miR-129-1-3p, mmu-miR-129-2-3p, mmu-miR-136-5p, mmu-miR-150-5p, mmu-miR-1896, mmu-miR-291a-3p, mmu-miR-294-3p, mmu-miR-295-3p, mmu-miR-302a-3p, mmu-miR-302b-3p, mmu-miR-302d-3p, mmu-miR-3064-5p, mmu-miR-3085-3p, mmu-miR-34b-5p, mmu-miR-5127, mmu-miR-532-3p, mmu-miR-743a-3p, mmu-miR-743b-3p
